hepatocyte
Rattus norvegicus, TISSUES (Jensen lab), knowledge channel; confidence from 1 to 5

The major cell type of the liver. They are arranged in folded sheets facing blood-filled spaces called sinusoids. Hepatocytes are responsible for the synthesis, degradation, and storage of a wide range of substances. They are the site of synthesis of all the plasma proteins, except for antibody, and are the site of storage of glycogen.

Identifier: BTO:0000575
Parent terms: part of liver
Aspect: BrendaTissueOBO

Genes annotated directly: confidence 4, UniProtKB-RC (7):
Gtf3c1, Atp5po, Hif3a, Spink1, Shank2, Ggh, Ptger3
